# Gastrointestinal Neoplasms

Organism: Rattus norvegicus
Source: Rat Genome Database disease ontology annotations
Further genes annotated only to more specific terms: 11552
Evidence codes: ISO sequence orthology

Tumors or cancer of the GASTROINTESTINAL TRACT, from the MOUTH to the ANAL CANAL.

Genes annotated directly (11):
- Pik3ca (phosphatidylinositol-4,5-bisphosphate 3-kinase, catalytic subunit alpha): ISO PMID:16847462
- Kit (KIT proto-oncogene receptor tyrosine kinase): ISO PMID:9697690
- Cxcr4 (C-X-C motif chemokine receptor 4): ameliorates, ISO PMID:15994964
- Ptch1 (patched 1): ISO PMID:19321799
- Ercc1 (ERCC excision repair 1, endonuclease non-catalytic subunit): disease progression, ISO PMID:20461087
- Pten (phosphatase and tensin homolog): ISO PMID:16847462
- Erbb2 (erb-b2 receptor tyrosine kinase 2): ISO from CTD PMID:21673877
- Gdf15 (growth differentiation factor 15): ISO from CTD PMID:24440808
- Cd44 (CD44 molecule): ISO PMID:18091389
- Apc (APC regulator of WNT signaling pathway): ISO from CTD PMID:21297660
- Hic1 (HIC ZBTB transcriptional repressor 1): ISO from CTD PMID:21297660

Identifier: DOID:9006796
Synonyms: Gastrointestinal Cancer; Gastrointestinal Cancers; Gastrointestinal Neoplasm
Parent terms: is a gastrointestinal system disease; is a Digestive System Neoplasms
Child terms with annotated genes: gastrointestinal system benign neoplasm (2420); Zollinger-Ellison syndrome (3); gastrointestinal system cancer (11405); Gallbladder Neoplasms (79); Esophageal Neoplasms (5574); Stomach Neoplasms (6539); Intestinal Neoplasms (4491); Blue Rubber Bleb Nevus Syndrome (2); Multiple Polyps and Recurrent Inflammatory Fibroid, Gastrointestinal (1); gastrointestinal stromal tumor (82)
